Gene set: superficial stratum of r9BM
Species: Mus musculus
Database: Enrichr library Allen Brain Atlas
Set type: genes expressed above or below the brain average in a brain structure
Resource: http://www.brain-map.org/

Up-regulated or higher (301):
Aass, Abca4, Abtb2, Adam19, Adam29, Adcy7, Alox12, Alpk1, Ankmy1, Ano2, Antxr1, Apcs, Aqp5, Arl14, Arl9, Atf7, Atp10b, Atp13a5, Atp1b4, B4galt4, Baz2b, Bnipl, Bpifb2, Btc, Btg4,
Bub1, C1d, C1ORF106, C1qb, C20ORF195, C2ORF61, C2ORF88, C4ORF17, C9ORF43, Casp8ap2, Cass4, Catsperb, Cav1, Ccdc15, Ccdc34, Ccna1, Ccne2, Cd209b, Cd274, Cd300ld, Cd79b, Cenpk, Cfi, Chst3, Cideb,
Cnga4, Cngb3, Cnih3, Cnot6, Col24a1, Col4a3, Cop1, Cox16, Cpa6, Cpxm2, Crabp2, Cradd, Crebzf, Crh, CSHL1, Ctrl, Cyp1a1, Dcst1, Dcstamp, Decr1, Dhrs9, Dkk4, Dnajb7, Dnase1l3, Dock11,
Dpt, Dpy19l4, Dpysl4, Ebf2, Efhd1, Elf4, Elmod3, Emp3, Ephb4, Ephx3, Eri1, Evpl, Fam170a, Fam180a, Fgf23, Fhit, Fmn1, Frs3, Fzd6, Gabra6, Gabrg1, Gata5, Gba1, Gbe1, Gbx2,
Gcnt3, Gfap, Gja8, Gjd2, Gldn, Golga4, Gpr82, Gpr88, Gpx7, Grin3b, Gys2, H3c8, Heatr5a, Heatr6, Hephl1, Hnf4a, Hs1bp3, Ift54, Igf1, Il15ra, Il1r2, Il20ra, Il20rb, Impa2, Insl6,
Irf7, Itgae, Itln1, Kcna6, Kcne3, Kcne4, Kcng1, Kcnj12, Kdm2b, Klhl31, Klkb1, Kmo, Krtap15-1, Lat, Lca5l, Lefty2, LGALS9B, Lgsn, Lmo2, Lox, Lrrc10b, Lrrc52, Lrrc69, Ly6d, Ly75,
Mad1l1, Magee2, Magt1, Mapk12, Marchf1, Mast4, Mfap5, MMP23B, Mmp3, Mogat1, Morn3, Mpz, Mtrf1l, Mustn1, Mybpc2, Myh7, Myl12b, Myl9, Nalf1, Ncoa4, Nek8, Nemp1, Nfe2l2, Nhej1, Nkain3,
Nkg7, Nlrp12, Nlrp9b, Nmu, Nod2, Npm3, Nr3c2, Nr5a1, Nsmce4a, Nudcd2, Nufip1, Ocm, Opn4, OR2T8, Or2v2, Or4b1, Or51f2, Or52l1, Or6s1, Ostn, Ovca2, Pard6g, Pask, Pax7, Pcolce,
Pcsk4, Pde1c, Pigw, Pkd1l1, Pla2g4a, Plac8, Plin1, Pmel, Pou2f3, Pou4f1, Pou4f3, Prdm6, Prss21, Ptk7, Ptpmt1, Pts, Rad9b, Ranbp6, Rassf2, Rbbp8, Rbm44, Rbm4b, Rbmx2, Reg3g, Relb,
Rims4, Riok1, Rpap1, Rras, Rtkn, Rttn, SAA2-SAA4, Samd11, Samd3, Saxo1, Sdr16c5, Selenov, Sema3d, Sema4a, Sema5b, Serpinb2, Setbp1, Shh, Slamf9, Slc18a1, Slc22a13, Slc22a3, Slc25a24, Slc28a1, Slc7a6os,
Slf1, Slfnl1, Smtn, Snai3, Sox6, Spag11b, Spmap2l, Srpk3, Stac, Sytl4, Tada2a, Taf1d, Tekt4, Tent5d, Tex12, Tgif2lx1, Tgm5, Thbd, Thsd4, Tlr2, Tmc1, Tmc6, Tmem160, Tmem204, Tmem220,
Tmem236, Tmem95, Tmtc4, Tnni3, Top2a, Traf4, Tram2, Trim28, Troap, Trpc3, Trpm1, Tssk2, Ugt3a1, Uxt, Wbp2nl, Wfdc5, Wnt4, Zbtb7c, Zfp341, Zfp474, Zfp503, Zfp518a, Zfp711, ZNF362, ZNF408,
ZNF567

Down-regulated or lower (300):
Abhd13, Acat1, Adam23, Agpat1, Ak1, Amz2, Ank3, Ankrd7, Aplp2, Arcn1, Arfgap1, Arid4a, Arih2, Armc9, Armcx1, Aspscr1, Atad3a, Atat1, Atcay, Atl3, Atp1b1, Atp1b2, Atp5pd, Atp6v1b2, Azi2,
Bbc3, Bcan, Bcap29, Bcl6, Blk, Bptf, Bri3bp, C19ORF70, C6ORF201, C7ORF49, Ca8, Cacna1d, Cacna2d3, Calr, Capns1, Cavin3, Cbfa2t2, Ccdc125, Ccdc91, Cdc27, Cdk5rap3, Chd4, Chpf2, Chst1, Clec4f,
Clic1, Cnot9, Copb1, Cops7a, Creb3l2, Cul1, Cyp11a1, Dcaf12, Dclk2, Def8, Dffb, Dlg5, Dmap1, Dnaaf11, Dnai4, Dnaja3, Dner, Dnm1l, Dnmt1, Dop1b, Dtnb, Dus3l, Ehhadh, Eif2b1, Eif3e,
Eif3i, Ell, Exoc3, Eya3, Fam133b, Fam20a, Fbh1, Fbxo21, Fcho1, Fgf17, Fkbp15, Fkbp4, Flot1, Frmd8, Gabbr2, Gabra1, Gad1, Gad2, Gdap1l1, Gde1, Gfm2, Git2, Gpr162, Gsk3b, Gtpbp6,
Hexd, Hoxd9, Hpse2, Hsbp1, Hspa4l, Hspa5, Hspa9, Hsph1, Iffo2, Ifnar1, Ireb2, Itgb6, Itgb7, Itm2a, Kcnc1, Kcnc2, Kcnip4, Kcnn4, Kcnq1, Kdelr1, Kdm6b, Kif22, Klhdc3, Klhdc4, Klhl11,
Kpna6, L3mbtl1, Lbh, Leprotl1, Lin28a, Lin37, Lipf, Lmcd1, Macroh2a2, Maged2, Magee1, Map3k9, Mapkapk5, Marchf7, Mast2, Matr3, Megf10, Mga, Mllt1, Mlph, Mon1b, Mpst, Mrpl30, Mrpl38, Mrpl43,
Mrpl48, Mrpl51, Mrpl58, Mrps10, Mrto4, Mta3, Psap, Myd88, N4bp3, Nap1l5, Naxd, Ncam2, Ndfip1, Ndufa5, Nfkbiz, Nop14, Nphp3, Nr2f2, Ntan1, Nudt15, Nudt3, Nxf1, Olig2, Ormdl3, Osbp2,
Osbpl2, P3h4, Pabir1, Pacsin1, Paf1, Pdhb, Pdzd2, Pdzd4, Pdzrn4, Phf1, Phf10, Pigs, Pik3r2, Pla2g4e, Pld2, Pnp, Pou3f2, Ppa2, Ppif, Ppp1r18, Ppp1r26, Ppp6r2, Prcc, Prdm11, Prelid3b,
Prpf19, Prpf6, Psmd14, Pspc1, Pus7, Pygb, Rab23, Raly, Rangap1, Rasgrf1, Rasgrf2, Rbm17, Rcn3, Reep5, Rela, RNF113A, Rnf145, Rnf208, Rnf25, Rnf38, Rnmt, Rpl24, Rplp0, Rps6kb2, Rrs1,
Samsn1, Sdc3, Sec13, Sec61a2, Sem1, Serpinb8, Serpinf2, Set, Sh3gl2, Slain1, Slc27a1, Slc29a3, Slc39a4, Slc9a7, Smad7, Snap25, Snrpa1, Snx2, Snx3, Sorl1, Sqstm1, Srfbp1, St3gal4, Stk16, Sv2a,
Syn2, Syngr2, Taf1a, Taf4, Tbc1d10a, Tcaf1, Tcp1, Tecrl, Thrap3, Tia1, Tm2d3, Tm4sf5, Tmed10, Tmem165, Tmem214, Tmem222, Tmem234, Tmx2, Tpmt, Tprg1l, Trappc2, Trappc5, Trmt2a, Trpm7, Tspyl4,
Ttc3, Ttll5, Ttpal, Tuba1a, Txndc16, Ube2m, Ube4a, Ubl3, Ubl7, Ubqln1, Uhmk1, Usf2, Usp19, Usp20, Usp47, Vasp, Wbp11, Whamm, Wnk1, Xpo6, Rad51, Ywhae, Zfp239, Zfp445, ZNF416
